# ion binding

Organism: Mus musculus
Source: miEAA, miRPathDB GO Molecular function mature

microRNAs (7):
mmu-miR-148b-3p, mmu-miR-1191b-3p, mmu-miR-7650-3p, mmu-miR-151-5p, mmu-miR-152-3p, mmu-miR-540-5p, mmu-miR-1960
